Organism: Homo sapiens
Source: Harmonizome dataset dbGAP Gene-Trait Associations
Set type: trait
Association: gene-trait associations curated from genetic association studies
Measurement: genetic association by data aggregation from genome-wide association and other genetic association studies

Genes (56):
PHRF1, LMNTD2, WWOX, CNKSR3, LDLRAD3, EXT1, PAIP2B, ZNF204P, RBMS3, FBXL18, DYSF, SCN11A, MARCHF1, SHISA9, ARMC2, NCAM2, APCDD1L, CTNNA3, NRP1, KCNB2, CALCR, SCARA3, SOX5, DPYD, EPB41L4A,
SLC35F3, MCTP2, SEZ6L, BMERB1, NELL1, ROBO2, PPP6R1, XDH, CHN2, TDP2, ACOT13, PPARD, ERBB4, PLCG2, IRF7, CDHR5, MPZL1, LINC02873, SPATA17, LHFPL3, CDH18, TMEM258, ZNF16, GLRX3, TRA,
DCDC2, COL25A1, KCNIP4, FHIT, LIN7A, FADS2

Gene set: Hypertrophy, Left Ventricular
